cholesterol transport involved in cholesterol storage (GO:0010879)
Homo sapiens, miEAA, GO Annotations indirect mature

microRNAs (9):
hsa-miR-3137, hsa-miR-6836-3p, hsa-miR-6882-5p, hsa-miR-4774-3p, hsa-miR-20b-3p, hsa-miR-2682-3p, hsa-miR-6781-3p, hsa-miR-3152-5p, hsa-miR-218-5p
